# lncRNA processing

Organism: Schizosaccharomyces pombe
Source: Gene Ontology annotations
Aspect: biological process
Evidence codes: IMP mutant phenotype

Any process involved in the conversion of one or more primary lncRNA transcripts into one or more mature lncRNA molecules.

Genes annotated directly (1):
- ctr1 (protein ctr1): involved in, IMP (has input ter1) PMID:24210919

Further genes annotated to more specific terms (1):
- rpb1 (DNA-directed RNA polymerase II subunit Rpb1)

Identifier: GO:0180035
Parent terms: is a RNA processing
Child terms with annotated genes: co-transcriptional lncRNA 3' end processing, cleavage and polyadenylation pathway (1)
